Organism: Homo sapiens
Source: Enrichr library Rummagene signatures
Set type: gene sets mined from supplementary tables of open-access papers
Resource: https://rummagene.com/

Labelled up (107):
ZCCHC12, SNTB1, TBL1Y, PHGDH, VARS1, SLC2A14, NME2, DAZAP2, PHB2, MAPRE3, HCN2, PPP4C, EZH2, HYAL2, LARP1, NDUFB11, SGK3, SERPINE2, SLC7A7, TCEAL1, JAM3, URM1, USP2, NANOS1, SSBP3,
NCK2, KCNMA1, NPAS3, C8orf44-SGK3, PSMC2, INS, RPL11, PCBP3, GEM, RPS21, PSMD4, LTBP1, GDF15, HEY1, TCF7, NME1-NME2, RORB, NR0B1, TRIM7, PIN1, EGF, SLIT3, TIMM13, HSPA9, HGF,
PHF1, TRIM6, IRX2, RPL26, COL1A1, VEGFB, RUNX1T1, ZCCHC18, GMNN, HNF4G, PPP1CA, HSF4, RPL31, FZD8, TBL1X, TNFSF13, MAPK12, RHCG, LDB2, TEAD3, POMC, RPL26L1, RPS14, SUSD4, TMSB4X,
F2R, HK2, HAX1, NKX2-2, TSHZ1, SLC61A1, TAF9, YBX1, PRKG1, POLR2I, SNAI2, DUSP26, MOB4, PAPPA, PSMB5, MRPL14, KIF1C, SLIRP, PFN1, POU2F3, PSME1, FOXP2, ZNF385A, SLC2A3, NUP93,
SF3B4, NFASC, CCNQ, MYT1, NME2P1, RPL4, RPS6KA5

Gene list: PMC6547541-13059 2019 1713 MOESM2 ESM.xlsx-Betw UP-Unnamed 22
Study: PMC6547541
